Gene list: PMC9837836-NIHMS1854082-supplement-2.xlsx-CTCF-ensembl Id CTCF
Species: Homo sapiens
Database: Enrichr library Rummagene transcription factors
Study: PMC9837836
Set type: gene sets mined from supplementary tables of open-access papers
Resource: https://rummagene.com/

Genes (15):
- BIN1 (bridging integrator 1)
- CEACAM20 (CEA cell adhesion molecule 20)
- CFAP20DC (CFAP20 domain containing)
- CHRNA2 (cholinergic receptor nicotinic alpha 2 subunit)
- CR1 (complement C3b/C4b receptor 1 (Knops blood group))
- CR1L (complement C3b/C4b receptor 1 like)
- JPH3 (junctophilin 3)
- MARK4 (microtubule affinity regulating kinase 4)
- MS4A4A (membrane spanning 4-domains A4A)
- MS4A4E (membrane spanning 4-domains A4E)
- NECTIN2 (nectin cell adhesion molecule 2)
- PCSK6 (proprotein convertase subtilisin/kexin type 6)
- SYK (spleen associated tyrosine kinase)
- TAFA5 (TAFA chemokine like family member 5)
- TRH (thyrotropin releasing hormone)
